Organism: Mus musculus
Source: Gene Ontology annotations
Aspect: biological process
Evidence codes: IBA biological aspect of ancestor; IC inferred by curator; IDA direct assay; IEA electronic annotation; IGI genetic interaction; IMP mutant phenotype; ISO sequence orthology; ISS sequence or structural similarity

Genes annotated directly (21):
- Bcar1 (breast cancer anti-estrogen resistance 1): involved in, ISO
- Ccl2 (C-C motif chemokine ligand 2): involved in, ISO; IEA
- Flt1 (FMS-like tyrosine kinase 1): acts upstream of or within, IC PMID:8356051; IMP PMID:9689083 | involved in, IEA; IBA; ISO
- Flt4 (FMS-like tyrosine kinase 4): acts upstream of or within, ISO | involved in, IBA; ISO
- Foxc1 (forkhead box C1): acts upstream of or within, IGI with Foxc2 (occurs in blood vessel endothelial cell; occurs in embryo endoderm) PMID:16678147; IGI with Foxc2 (occurs in blood vessel endothelial cell; occurs in heart) PMID:16678147; IGI with Foxc2 (occurs in blood vessel endothelial cell; occurs in neural tube) PMID:16678147; IGI with Foxc2 (occurs in endothelial cell; occurs in heart) PMID:16678147
- Foxc2 (forkhead box C2): acts upstream of or within, IGI with Foxc1 (occurs in blood vessel endothelial cell; occurs in embryo endoderm) PMID:16678147; IGI with Foxc1 (occurs in blood vessel endothelial cell; occurs in heart) PMID:16678147; IGI with Foxc1 (occurs in blood vessel endothelial cell; occurs in neural tube) PMID:16678147; IGI with Foxc1 (occurs in endothelial cell; occurs in heart) PMID:16678147
- Hspb1 (heat shock protein family B (small) member 1): involved in, IEA; ISO
- Kdr (kinase insert domain protein receptor): acts upstream of or within, IDA PMID:8356051 | involved in, IEA; ISS; ISO
- Mapk14 (mitogen-activated protein kinase 14): involved in, ISO
- Mapkapk2 (MAP kinase-activated protein kinase 2): involved in, IBA; IEA; ISO
- Nrp1 (neuropilin 1): acts upstream of or within, IMP (occurs in cardiovascular system) PMID:12852851 | involved in, IMP (occurs in endothelial cell of artery; part of vascular endothelial growth factor signaling pathway; occurs in heart; part of vascular endothelial growth factor signaling pathway) PMID:23639442; IBA; IEA; ISO
- Pgf (placental growth factor): involved in, IBA
- Prkd1 (protein kinase D1): involved in, IEA; ISO
- Prkd2 (protein kinase D2): involved in, IEA; ISO
- Ptk2b (PTK2 protein tyrosine kinase 2 beta): involved in, IMP PMID:17698736; IEA; ISO
- Sulf1 (sulfatase 1): involved in, ISS; IEA; ISO
- Vegfa: involved in, ISS; IBA; ISO; IEA | acts upstream of or within, IDA PMID:1592003
- Vegfb: involved in, IBA
- Vegfc: acts upstream of or within, IDA PMID:9012504; IGI with Flt4 PMID:9247316 | involved in, IDA PMID:24552833; IBA; IEA; ISO
- Vegfd: acts upstream of or within, IGI with UniProtKB:P35916 PMID:11574540 | involved in, IBA; ISO; IEA
- Xbp1 (X-box binding protein 1): involved in, ISS; ISO

Further genes annotated to more specific terms (4):
- Slc31a1 (solute carrier family 31, member 1)
- Clec14a (C-type lectin domain family 14, member a)
- Pdcd6 (programmed cell death 6)
- Dab2ip (disabled 2 interacting protein)

GO term: vascular endothelial growth factor receptor signaling pathway
The series of molecular signals initiated by a ligand binding to a vascular endothelial growth factor receptor (VEGFR) on the surface of the target cell, and ending with the regulation of a downstream cellular process, e.g. transcription.
Identifier: GO:0048010
Synonyms: VEGF receptor signaling pathway; VEGF receptor signalling pathway; VEGFR signaling pathway
Parent terms: is a cell surface receptor protein tyrosine kinase signaling pathway
Child terms with annotated genes: vascular endothelial growth factor receptor-1 signaling pathway (1); vascular endothelial growth factor receptor-2 signaling pathway (6); vascular endothelial growth factor receptor-3 signaling pathway (1); positive regulation of endothelial cell chemotaxis by VEGF-activated vascular endothelial growth factor receptor signaling pathway (1)
